Relations of Homo sapiens APOB in curated interaction databases, through Pathway Commons

APOB interacts with AATK (IntAct/BioGRID) [PMID 35384245]; ACKR2 (BioGRID) [PMID 33961781]; AGPAT3 (BioGRID) [PMID 33961781]; AKT2 (BioGRID) [PMID 21988832]; ANLN (IntAct/BioGRID) [PMID 26496610]; APOA1 (IntAct/BioGRID/HPRD) [PMID 7592581, 19164805, 28183703]; ARFGAP1 (BioGRID) [PMID 21988832]; ARX (IntAct/BioGRID) [PMID 26496610]; ASXL1 (BioGRID) [PMID 36180891]; ASXL2 (BioGRID) [PMID 36180891]; ASXL3 (BioGRID) [PMID 36180891]; AUP1 (IntAct/BioGRID) [PMID 26186194, 28183703, 28514442, 33961781]; B3GALT2 (BioGRID) [PMID 26186194]; B4GAT1 (BioGRID) [PMID 33961781]; BGN (BioGRID/HPRD) [PMID 12070165]; BIRC3 (BioGRID) [PMID 30948266]; BMI1 (IntAct) [PMID 34316702]; C5AR1 (BioGRID) [PMID 33961781]; CALCR (BioGRID) [PMID 12397072]; CALR (BioGRID/HPRD) [PMID 9694898, 10513896]; CANX (BioGRID/HPRD) [PMID 9765244, 14498830]; CCDC8 (BioGRID) [PMID 31343991]; CD36 (BioGRID) [PMID 25555908]; CERS4 (BioGRID) [PMID 33961781]; CIR1 (BioGRID) [PMID 33961781].
APOB interacts with CIT (BioGRID) [PMID 31586073]; CKLF (IntAct/BioGRID) [PMID 28514442]; CRKL (IntAct/BioGRID) [PMID 26496610]; CTSL (BioGRID) [PMID 34709727]; CUL7 (BioGRID) [PMID 31343991]; CYB5R3 (BioGRID) [PMID 33961781]; DERL1 (IntAct/BioGRID) [PMID 19164805, 22238364]; DHCR24 (BioGRID) [PMID 33961781]; DPP4 (BioGRID) [PMID 34709727]; EGFR (IntAct/BioGRID) [PMID 24189400, 28065597]; ELOVL3 (BioGRID) [PMID 33961781]; FADS2 (IntAct/BioGRID) [PMID 30021884]; FAF2 (BioGRID) [PMID 22238364, 26186194]; FANCD2 (BioGRID) [PMID 31180492]; FLT1 (IntAct/BioGRID) [PMID 35384245]; FLT3 (IntAct/BioGRID) [PMID 35384245]; FOXO1 (BioGRID) [PMID 36964488]; GJA1 (BioGRID) [PMID 35391932]; GNG8 (BioGRID) [PMID 33961781]; GOLT1A (BioGRID) [PMID 33961781]; GPR173 (BioGRID) [PMID 33961781]; H1-5 (IntAct) [PMID 9685400]; HNF4A (BIND) [PMID 14988562]; HRAS (BioGRID) [PMID 30639242]; HSP90AA1 (BioGRID/HPRD) [PMID 11333259, 31273033].
APOB interacts with HSP90B1 (BioGRID/HPRD) [PMID 9694898, 12397072]; HSPA1A (HPRD) [PMID 9252351]; HSPA1B (HPRD) [PMID 9252351]; HSPA5 (IntAct/BioGRID/HPRD) [PMID 12397072, 19164805]; HSPA8 (HPRD) [PMID 9694898]; IFITM1 (BioGRID) [PMID 34709727]; IFITM5 (BioGRID) [PMID 33961781]; KAT6A (BioGRID) [PMID 36180891]; KIF20A (BioGRID) [PMID 31586073]; KLK10 (BioGRID) [PMID 33961781]; KRTCAP2 (BioGRID) [PMID 33961781]; LDLR (IntAct/HPRD) [PMID 12031600, 24447298]; LIPC (BioGRID/HPRD) [PMID 9685400]; LITAF (IntAct/BioGRID) [PMID 28514442, 33961781]; LRP2 (HPRD) [PMID 10330424]; LRP6 (BioGRID) [PMID 18948618]; MALL (BioGRID) [PMID 33961781]; MATN2 (BioGRID) [PMID 33961781]; MDM2 (BioGRID) [PMID 35524581]; MFSD4A (IntAct/BioGRID) [PMID 28514442]; MIA2 (BioGRID) [PMID 27138255]; MIA3 (BioGRID) [PMID 27138255]; MLF1 (BioGRID) [PMID 26186194]; MTTP (IntAct/BioGRID/HPRD) [PMID 9915855, 11358959, 26224785, 27487388]; MYC (BioGRID) [PMID 35013218].
APOB interacts with MYCN (BioGRID) [PMID 35013218]; MYH9 (IntAct/BioGRID) [PMID 26496610]; MZT1 (IntAct/BioGRID) [PMID 26496610]; NEK4 (IntAct/BioGRID) [PMID 25798074]; NUDCD1 (IntAct) [PMID 29021621]; P2RY12 (IntAct/BioGRID) [PMID 26186194, 28514442]; P2RY14 (BioGRID) [PMID 26186194]; P2RY2 (BioGRID) [PMID 33961781]; PAX6 (IntAct/BioGRID) [PMID 26496610]; PDIA4 (BioGRID/HPRD) [PMID 9694898, 12397072]; PGR (IntAct) [PMID 33846359]; PHF11 (BioGRID) [PMID 33961781]; PLIN2 (BioGRID) [PMID 22238364]; PPIB (BioGRID/HPRD) [PMID 12397072]; PPP1CA (IntAct) [PMID 25593058]; PRDX4 (BioGRID) [PMID 21988832]; PRKN (BioGRID) [PMID 35256949, 35509820]; PSMD14 (BioGRID) [PMID 26344197]; RAD21 (IntAct/BioGRID) [PMID 22145905, 26496610]; RAF1 (BioGRID) [PMID 36244648]; RER1 (BioGRID) [PMID 33961781]; RHBDD1 (BioGRID) [PMID 33961781]; RPN2 (IntAct/BioGRID) [PMID 28514442, 33961781]; RYBP (IntAct) [PMID 34316702]; SCAMP2 (BioGRID) [PMID 33961781].
APOB interacts with SEC61A1 (BioGRID) [PMID 9565615]; SEC61A2 (HPRD) [PMID 9565615]; SEC61B (BioGRID/HPRD) [PMID 9565615]; SELENOS (IntAct/BioGRID) [PMID 19164805]; SERPINA5 (IntAct) [PMID 24388360]; SLC10A7 (IntAct/BioGRID) [PMID 28514442, 33961781]; SLC18A1 (BioGRID) [PMID 26186194]; SLC18A2 (BioGRID) [PMID 33961781]; SLC19A1 (BioGRID) [PMID 33961781]; SLC22A9 (IntAct/BioGRID) [PMID 28514442]; SLC2A2 (IntAct/BioGRID) [PMID 28514442]; SLC37A3 (IntAct/BioGRID) [PMID 28514442, 33961781]; SLC38A6 (BioGRID) [PMID 26186194]; SLC43A3 (BioGRID) [PMID 33961781]; SLC5A6 (BioGRID) [PMID 33961781]; SMAD3 (BioGRID) [PMID 21988832]; SMPD3 (IntAct/BioGRID) [PMID 28514442, 33961781]; SPTAN1 (IntAct/BioGRID) [PMID 30021884]; STUM (BioGRID) [PMID 33961781]; SYNGR1 (BioGRID) [PMID 33961781]; SYVN1 (IntAct/BioGRID) [PMID 19164805]; TACR1 (BioGRID) [PMID 33961781]; TBK1 (BioGRID) [PMID 37506885]; TMEM128 (IntAct/BioGRID) [PMID 28514442, 33961781]; TMEM167B (BioGRID) [PMID 33961781].
APOB interacts with TMEM184B (BioGRID) [PMID 33961781]; TMEM192 (BioGRID) [PMID 33545068]; TMEM208 (BioGRID) [PMID 33961781]; TMEM41B (IntAct/BioGRID) [PMID 26186194, 28514442, 30352685]; TMEM72 (BioGRID) [PMID 33961781]; TMPO (BioGRID) [PMID 28902428]; TMPRSS11B (BioGRID) [PMID 34709727]; TMPRSS4 (BioGRID) [PMID 34709727]; TOP3B (BioGRID) [PMID 34709727]; TREM2 (BioGRID) [PMID 27477018]; TRIM23 (BioGRID) [PMID 35844135]; TRIM6 (BioGRID) [PMID 31992359]; UBE2O (BioGRID) [PMID 36273042]; UBE2U (BioGRID) [PMID 33961781]; UCHL5 (BioGRID) [PMID 21800051]; VCP (IntAct/BioGRID) [PMID 18550891, 19164805, 28183703]; YBX1 (IntAct) [PMID 23986595]; YIPF2 (BioGRID) [PMID 26186194]; YIPF3 (IntAct/BioGRID) [PMID 28514442, 33961781]; ZDHHC11 (IntAct/BioGRID) [PMID 28514442, 33961781]; ZFYVE27 (IntAct/BioGRID) [PMID 28514442, 33961781].